Phenotype: Reduced muscle fiber merosin
Species: Homo sapiens
Database: Human Phenotype Ontology gene annotations
Description: A reduced amount of merosin in muscle fibers. This feature is usually assessed by immunohistochemical examination of muscle biopsy tissue.
Identifier: HP:0030092
Synonyms: Reduced muscle fibre merosin
Parent terms: is a Abnormal muscle fiber merosin expression

Genes with this phenotype in their diseases (1):
- FKRP (fukutin related protein): FKRP-related limb-girdle muscular dystrophy R9 (ORPHA:34515, occasional)
